# mitochondrial tRNA wobble uridine modification

Organism: Canis lupus familiaris
Source: Gene Ontology annotations
Aspect: biological process
Evidence codes: IEA electronic annotation

The process in which a uridine in position 34 of a mitochondrial tRNA is post-transcriptionally modified.

Genes annotated directly (2):
- GTPBP3 (GTP binding protein 3, mitochondrial): involved in, IEA
- MTO1 (mitochondrial tRNA translation optimization 1): involved in, IEA

Identifier: GO:0070899
Parent terms: is a tRNA wobble uridine modification; is a mitochondrial tRNA modification
